Organism: Homo sapiens
Source: Enrichr library Rare Diseases AutoRIF ARCHS4 Predictions
Set type: genes associated with a disease
Resource: https://amp.pharm.mssm.edu/geneshot/

Genes (200):
ABCC1, AC006116.14, ACAP3, ACTN4, AFAP1, AKT1, AMY2A, ANKRD52, ARHGAP35, ARHGEF17, ATN1, ATXN2L, BAHCC1, BCAR1, BCR, BRF1, CABIN1, CAD, CAPN1, CBFA2T3, CCAR2, CCDC85C, CDC42BPB, CDC42EP1, CDK10,
CDK6, CELA2A, CELA3A, CELA3B, CEP170B, CHD3, CHERP, CHPF, CHRM3, CIC, CIZ1, CLIP2, CLPS, CLPTM1, CNOT3, CPA1, CPA2, CPSF1, CPT1A, CTRC, CTRL, CUX1, CYB561, DAB2IP, DCTN1,
DDX11, DDX12P, DDX54, DIDO1, DUOXA2, E2F1, EGFL7, EHMT2, EIF3B, EIF3C, EIF4G1, EP400, ERF, FAM30B, FBXL19, FOXM1, FUS, GANAB, GATA2, GATA4, GCN1, GET4, GP2, GSE1, HCFC1,
HNRNPUL1, HNRNPUL2-BSCL2, HUWE1, ILF3, INCENP, INF2, INTS1, IQGAP3, IRF2BP1, KHSRP, KIFC1, KIFC3, KLK1, LARP1, LMNB2, LRP5, LTBP3, LZTS2, MACROH2A1, MAN1B1, MATR3, MAVS, MBTPS1, MKI67, MPRIP,
MSI2, MTCL2, MTSS2, MYB, MYBBP1A, NCOR2, NPLOC4, NSD2, NUMA1, PCNX3, PDIA2, PIEZO1, PKD1P1, PLA2G1B, PLXNA3, PLXNB2, PNLIP, PNLIPRP1, PNLIPRP2, POLE, POLR2A, POM121, PPP5C, PPP6R1, PRC1,
PRCC, PRPF8, PRR12, PRRC2A, PRRC2B, PRSS1, PRSS2, PRSS3, PRSS3P2, PRSS57, PTBP1, PTPN11, PTTG1IP, RAI1, RANGAP1, RAVER1, RBM14, REG3G, REPIN1, RNF40, RP11-22B23.1, RP11-958N24.1, RPTOR, RTEL1, RUSF1,
SAMD4B, SART1, SCAF1, SCAMP4, SCRIB, SEC16A, SEC61A1, SERPINB6, SF3B4, SLC25A29, SLC25A6, SLC38A10, SLC39A3, SLC4A2, SLC7A1, SMARCA4, SMARCC2, SMPD4, SPATA20, SRCAP, SRRM2, SRRT, STRN4, SUPT6H, SYCN,
SYMPK, TAGLN2, TAOK2, TBC1D9B, TGFBRAP1, TNPO2, TNRC18, TPX2, TRAF7, TRIM28, TRIM44, TRIO, TRRAP, TUBB4B, U2AF2, UBTF, USP5, VARS1, VPS4A, WDR6, WRNIP1, YLPM1, ZC3H7B, ZDHHC8, ZFP41

Gene set: Chromosome 16q trisomy
